Organism: Homo sapiens
Source: Harmonizome dataset COSMIC Cell Line Gene CNV Profiles
Set type: cell line
Association: gene-cell line associations by copy number variation of gene across cell lines
Measurement: copy number variation by microarray

High copy number (6):
QRFP, ABL1, FIBCD1, AIF1L, LAMC3, NUP214

Low copy number (7):
- RCBTB2 (RCC1 and BTB domain containing protein 2)
- LPAR6 (lysophosphatidic acid receptor 6)
- MTRNR2L6 (MT-RNR2 like 6 (pseudogene))
- PRSS1 (serine protease 1)
- TRGC2 (T cell receptor gamma constant 2)
- RB1 (RB transcriptional corepressor 1)
- TARP (TCR gamma alternate reading frame protein)

Set: ALL-SIL
Human T cell leukemia established from the peripheral blood of a 17-year-old man with T cell acute lymphoblastic leukemia, T-ALL. (BRENDA Tissue and Enzyme Source Ontology, BTO_0005360)
